Disease: congenital myasthenic syndrome 19
Species: Mus musculus
Database: Rat Genome Database disease ontology annotations
Description: A congenital myasthenic syndrome characterized by autosomal recessive inheritance of defects in the neuromuscular junction resulting in generalized muscle weakness, exercise intolerance, and respiratory insufficiency that has material basis in homozygous mutation in the COL13A1 gene on chromosome 10q22.
Identifier: DOID:0110673
Synonyms: CMS19; COL13A1-RELATED CONDITION
Parent terms: is a autosomal recessive disease; is a congenital myasthenic syndrome
Evidence codes: IAGP association of genotype and phenotype; ISO sequence orthology

Genes annotated directly (2):
- Col13a1 (collagen, type XIII, alpha 1): IAGP from MouseDO; ISO from OMIM; ISO from ClinVar PMID:16199547
- Rad52 (RAD52 homolog, DNA repair protein): ISO from ClinVar PMID:25741868
